Organism: Homo sapiens
Source: Gene Ontology annotations
Aspect: biological process
Evidence codes: IBA biological aspect of ancestor; IEA electronic annotation; IGI genetic interaction

Genes annotated directly (2):
- UBXN2B (UBX domain protein 2B): involved in, IGI with NSFL1C PMID:23649807; IBA; IEA
- NSFL1C (NSFL1 cofactor): involved in, IGI with UBXN2B PMID:23649807; IBA; IEA

GO term: positive regulation of mitotic centrosome separation
Any process that activates or increases the frequency, rate or extent of centrosome separation.
Identifier: GO:0046604
Synonyms: up regulation of mitotic centrosome separation; up-regulation of mitotic centrosome separation; upregulation of mitotic centrosome separation
Parent terms: is a regulation of mitotic centrosome separation; is a positive regulation of cell cycle process
Regulates: positively regulates mitotic centrosome separation
